Organism: Homo sapiens
Source: Harmonizome dataset HMDB Metabolites of Enzymes
Set type: metabolite
Association: protein-metabolite associations by manual literature curation
Measurement: association by literature curation

Genes (20):
ABCB1, CACNA1C, CACNA1D, CACNA1H, CACNA1S, CACNA2D1, CACNA2D2, CACNB2, CALM1, CYP2C8, CYP2C9, CYP2D6, CYP3A4, CYP3A5, CYP3A7, NR3C2, PDE1A, PDE1B, TNNC1, TNNC2

Gene set: Felodipine
The mixed (methyl, ethyl) diester of 4-(2,3-dichlorophenyl)-2,6-dimethyl-1,4-dihydropyridine-3,5-dicarboxylic acid. A calcium-channel blocker, it lowers blood pressure by reducing peripheral vascular resistance through a highly selective action on smooth muscle in arteriolar resistance vessels. It is used in the management of hypertension and angina pectoris. (Chemical Entities of Biological Interest Ontology, CHEBI_585948)
Link: http://www.hmdb.ca/metabolites/HMDB15158
